# cellular response to interleukin-3

Organism: Macaca mulatta
Source: Gene Ontology annotations
Aspect: biological process
Evidence codes: IEA electronic annotation

Any process that results in a change in state or activity of a cell (in terms of movement, secretion, enzyme production, gene expression, etc.) as a result of an interleukin-3 stimulus.

Genes annotated directly: involved in, IEA (5):
GSK3B IL13RA2 IL3RA IL5RA SH2B3

Identifier: GO:0036016
Synonyms: cellular response to IL-3
Parent terms: is a response to interleukin-3; is a cellular response to cytokine stimulus
